EPIGALLOCATECHIN
Homo sapiens, Probes & Drugs

Targets (5):
- CNR1 (cannabinoid receptor 1): biochemical pActivity 4.45
- FABI: biochemical pActivity 5.56
- RAD52 (RAD52 DNA repair protein): biochemical pActivity 5.75
- SNCA (synuclein alpha): biochemical pActivity 5.59; cellular pActivity 4.97
- TAS2R39 (taste 2 receptor member 39): agonist
